Gene list: Acute necrotizing ulcerative gingivitis
Species: Homo sapiens
Database: Enrichr library Rare Diseases AutoRIF Gene Lists
Set type: genes associated with a disease
Resource: https://amp.pharm.mssm.edu/geneshot/

Genes (37):
- ABO (ABO, alpha 1-3-N-acetylgalactosaminyltransferase and alpha 1-3-galactosyltransferase)
- ADM (adrenomedullin)
- AFP (alpha fetoprotein)
- ANG (angiogenin)
- ARC (activity regulated cytoskeleton associated protein)
- BAD (BCL2 associated agonist of cell death)
- C3 (complement C3)
- C4A (complement C4A (Chido/Rodgers blood group))
- CA2 (carbonic anhydrase 2)
- CARS1 (cysteinyl-tRNA synthetase 1)
- CBL (Cbl proto-oncogene)
- CD1A (CD1a molecule)
- CD4 (CD4 molecule)
- CD44 (CD44 molecule (IN blood group))
- CD68 (CD68 molecule)
- CFP (complement factor properdin)
- CKAP4 (cytoskeleton associated protein 4)
- DPT (dermatopontin)
- DST (dystonin)
- FASN (fatty acid synthase)
- FOXP3 (forkhead box P3)
- IL17C (interleukin 17C)
- ITCH (itchy E3 ubiquitin protein ligase)
- KY (kyphoscoliosis peptidase)
- MAG (myelin associated glycoprotein)
- MAL (mal, T cell differentiation protein (MAL blood group))
- MARCO (macrophage receptor with collagenous structure)
- MARS1 (methionyl-tRNA synthetase 1)
- NOTCH1 (notch receptor 1)
- PIP (prolactin induced protein)
- RAN (RAN, member RAS oncogene family)
- RO60 (Ro60, Y RNA binding protein)
- SCD (stearoyl-CoA desaturase)
- SLC2A1 (solute carrier family 2 member 1)
- TNF (tumor necrosis factor)
- TP63 (tumor protein p63)
- UBC (ubiquitin C)
